TMEFF1
Homo sapiens, miEAA, miRTarBase mature

microRNAs (8):
hsa-miR-302b-5p, hsa-miR-495-3p, hsa-miR-1250-3p, hsa-miR-5688, hsa-miR-548c-3p, hsa-miR-215-5p, hsa-miR-192-5p, hsa-miR-302d-5p
